Gene set: GOBP_REGULATION_OF_CELL_DEVELOPMENT
Species: Homo sapiens
Database: MSigDB 2026.2.Hs, GO biological process
Description: regulation of cell development
Exact source: GO:0060284

Members (708):
ABCB10, ABCC8, ABL1, ACIN1, ACTB, ACTL6A, ACTL6B, ACTN3, ACVR1B, ACVR2A, ADAM7, ADAM8, ADCY10, ADD1, ADGRA2, ADIPOQ, ADNP, AGER, AKT1, AMBRA1, AMIGO1, ANAPC2, ANKRD27, ANKRD54, ANXA1,
ANXA2, AP3B1, APCS, APPL2, ARHGAP4, ARHGEF2, ARID1A, ARID1B, ARID2, ARMCX5-GPRASP2, ARNT, ASCL1, ASCL2, ATG7, ATOH1, AXL, B2M, BAD, BAIAP2, BATF, BCL11A, BCL6, BDNF, BGLAP, BHLHE40,
BHLHE41, BIN1, BMAL1, BMP2, BMP4, BMPR2, BNC1, BRD1, BRD2, BRD4, BRD7, BRPF1, BRPF3, BTK, C1QC, CALCA, CAMK2B, CAMK4, CAPRIN1, CAPRIN2, CARTPT, CASP8, CAV3, CBFB, CCL11,
CCL19, CCL3, CCR1, CCR2, CD2, CD27, CD4, CD46, CD69, CD74, CD80, CD86, CDC73, CDH1, CDH2, CDH5, CDK6, CDKL3, CDKL5, CDKN2A, CEACAM1, CEBPB, CERS2, CFL1, CHODL,
CIB1, CLCF1, CLCN2, CLDN5, CLEC12A, CLEC7A, CLOCK, CLPTM1, CNOT4, CNTF, CNTFR, CORO1C, CR1, CRTAM, CSF1, CSF3, CTLA4, CTNNB1, CTNNBIP1, CTR9, CUL7, CUX1, CUX2, CX3CL1, CX3CR1,
CXCL12, CXCR4, DAAM2, DAG1, DBN1, DCC, DCSTAMP, DCT, DDRGK1, DHX36, DICER1, DIP2B, DISC1, DLK1, DLL1, DOCK7, DPYSL5, DRD2, DRD3, DSCAM, DUSP10, DUSP18, DYNLT1, E2F1, EDNRB,
EEF2K, EEIG1, EFNA5, EFNB3, EGR2, EIF6, EP300, EPHA4, EPHA7, EPHB2, ERFE, ETS1, EVI2B, F11R, F2, FADD, FANCA, FAXDC2, FBN1, FBXO22, FBXW7, FBXW8, FCGR2B, FCRL3, FES,
FEZF1, FEZF2, FGF13, FMR1, FOXJ1, FOXN1, FOXO3, FOXP1, FOXP3, FSTL3, FXR1, FXR2, FZD3, FZD4, GAS6, GATA1, GATA3, GDI1, GDPD2, GFAP, GFI1B, GLI2, GLI3, GLUL, GOLGA4,
GORASP1, GPER1, GPR137, GPR137B, GPR55, GPR65, GPRASP3, GRM5, GRN, GSK3A, GSK3B, H4C1, H4C11, H4C12, H4C13, H4C14, H4C15, H4C16, H4C2, H4C3, H4C4, H4C5, H4C6, H4C8, H4C9,
HAP1, HAX1, HCLS1, HDAC9, HELT, HES1, HES2, HES3, HES5, HES6, HES7, HEY1, HEY2, HEYL, HIF1A, HLA-B, HLA-DRA, HLA-DRB1, HLA-G, HLTF, HMGB1, HMGB2, HOOK3, HOXA11, HOXA5,
HOXA7, HOXA9, HOXB8, HSF1, HSPA1A, HSPA1B, HSPA9, ID2, IDH2, IFNA2, IFNB1, IFNG, IFNL1, IGDCC4, IGF1, IHH, IKBKB, IKZF3, IL10, IL12B, IL12RB1, IL13RA1, IL17A, IL17D, IL18,
IL1B, IL1RAPL1, IL2, IL23A, IL23R, IL27, IL2RA, IL2RB, IL2RG, IL34, IL36B, IL4, IL4I1, IL4R, IL5, IL6, IL7, IL7R, ING5, INHA, INHBA, INPP5D, INS, IRF1, IRF4,
IRF7, ISG15, ISLR, ISLR2, JAK3, JUNB, JUP, KAT2A, KAT5, KAT6A, KAT6B, KAT7, KCNK18, KDM1A, KHDC3L, KIAA0319, KIF14, KISS1, KISS1R, KIT, KLF13, KLHL25, L1CAM, L3MBTL1, LAG3,
LDB1, LDLR, LEF1, LEO1, LGALS1, LGALS9, LHX2, LIF, LIG4, LILRB1, LILRB2, LILRB3, LILRB4, LIMK1, LMOD3, LOXL3, LRP2, LRP4, LRP8, LRRC17, LRRK2, LTA, LTF, LYN, MACF1,
MAFB, MAG, MALT1, MAP1B, MAP2, MAP3K13, MAP6, MAPK14, MAPRE3, MAPT, MBD1, MCF2, MDK, MEAF6, MED1, MEF2C, MEGF8, MEIS1, MEIS2, MEST, METRN, METTL14, METTL3, MIMS2, MIR125B1,
MIR137, MIR142, MIR145, MIR146A, MIR181B1, MIR181C, MIR21, MIR221, MIR222, MIR223, MIR29B1, MIR30B, MIR486-1, MME, MMP14, MPL, MT3, MTOR, MTURN, MYB, MYC, MYF5, MYF6, MYOD1, MYOG,
MYRF, MYSM1, NACA, NAP1L1, NCKAP1L, NEDD9, NEGR1, NEURL1, NF1, NF2, NFAM1, NFKBID, NFKBIZ, NKAP, NKX6-1, NLRP3, NOG, NOS1, NOTCH1, NOTCH2, NPPC, NPTN, NR1D1, NRDC, NRP1,
NTN1, NTRK2, NUMB, NUMBL, OBSL1, OCSTAMP, OPA1, OPRM1, P4HTM, PAEP, PAF1, PAFAH1B1, PAK1, PARP6, PAX6, PBRM1, PCID2, PCK1, PCM1, PER2, PF4, PHF10, PIK3R6, PITHD1, PITX3,
PLA2G3, PLAG1, PLCB1, PLXNB1, PLXNB2, PLXNB3, PLXNC1, PLXND1, PNP, POU4F1, POU4F2, PPARGC1B, PPP1CC, PPP3CA, PRDM1, PRDM16, PRELID1, PRKCA, PRKCH, PRKCI, PRKCZ, PRKDC, PRMT1, PRMT5, PRMT6,
PROC, PRTG, PRUNE1, PRXL2A, PSG9, PSMA1, PSMA2, PSMA3, PSMA4, PSMA5, PSMA6, PSMA7, PSMB1, PSMB10, PSMB2, PSMB3, PSMB4, PSMB8, PSMB9, PTEN, PTHLH, PTK2B, PTN, PTPN2, PTPRD,
PTPRS, PTPRZ1, PURB, QKI, RAB21, RAB37, RAB7B, RAG1, RAG2, RAPGEF2, RARA, RASGRP1, RASSF10, RBM15, RC3H1, RC3H2, RCOR1, RECK, RELN, REST, RFLNA, RFLNB, RFX3, RGMA, RGS14,
RHEB, RHEX, RHOA, RHOB, RHOH, RIPK1, RLIM, RNF10, RNF6, ROBO1, ROBO2, ROBO3, ROCK1, ROCK2, RPS19, RPTOR, RTN4, RTN4R, RUFY3, RUNX1, RUNX3, S100A10, S1PR2, S1PR3, SART1,
SCIN, SEMA3G, SEMA4D, SEMA5A, SEMA6C, SEMA6D, SEMA7A, SERPINE2, SERPINF1, SFRP1, SH3RF1, SHANK3, SHH, SHOX2, SHTN1, SIGLEC15, SIRT2, SKI, SKIC8, SKIL, SLAMF8, SLC30A1, SLC4A2, SLC7A5, SLIT1,
SLIT2, SLITRK1, SMAD4, SMAD7, SMARCA2, SMARCA4, SMARCB1, SMARCC1, SMARCC2, SMARCD1, SMARCD2, SMARCD3, SMARCE1, SMURF1, SNW1, SOCS1, SOCS5, SOD1, SORL1, SOX10, SOX11, SOX12, SOX13, SOX4, SOX8,
SPEN, SPI1, SPINK5, SPINT1, SPP1, SS18L1, STAC2, STAT1, STAT3, STAT5A, STAT5B, STAU2, SYK, SYT4, TAL1, TAOK3, TBC1D24, TBX21, TCF7, TCP11, TCP11X1, TCP11X2, TCTA, TENM4, TESC,
TESPA1, TFE3, TGFB1, TGFBR2, TGM2, THPO, THY1, TLR3, TLR4, TLR9, TM4SF19, TMEM131L, TMEM176A, TMEM176B, TMEM178A, TMEM64, TMEM98, TMPRSS12, TNF, TNFAIP6, TNFRSF11A, TNFRSF1A, TNFRSF1B, TNFSF11, TNFSF18,
TNFSF4, TNFSF9, TOX, TRAF6, TRAK1, TRAK2, TREM2, TRIB1, TRIM11, TRIM32, TRIM46, TRIM58, TRPC5, TRPV2, TSC22D1, TSPO, TTBK1, TTPA, TWF2, TYROBP, UBASH3B, ULK1, ULK2, VCL, VEGFA,
VIM, VNN1, VSIR, WDR62, WEE2, WNT2, WNT3, WNT3A, WNT7A, XBP1, XRCC6, YAP1, YTHDF2, YWHAH, ZAP70, ZBTB1, ZBTB16, ZBTB7B, ZC3H12A, ZC3H8, ZDHHC21, ZFP36, ZFP36L1, ZFP36L2, ZFPM1,
ZFYVE27, ZMIZ1, ZNF16, ZNF335, ZNF365, ZNF488, ZNF675, ZNF683
